Nkx-2.5 complex
Mus musculus, Gene Ontology annotations

A transcription factor complex formed by two or more subunits of Nkx-2.5. Nkx-2.5 is an evolutionary conserved transcription factor important for the specification and differentiation of cardiomyocytes during heart development. It is also required for spleen development. It binds DNA either as a monomer, or a homodimer, or a heterodimer complex to activate or inhibit expression of genes.

Identifier: GO:1990664
Parent terms: is a RNA polymerase II transcription regulator complex
Aspect: cellular component
Evidence codes: IEA electronic annotation; ISO sequence orthology

Genes annotated directly (1):
- Nkx2-5 (NK2 homeobox 5): part of, IEA; ISO
